ZGRF1 (Homo sapiens): relations recorded in curated interaction databases

ZGRF1 interacts with APP (BioGRID) [PMID 21832049]; CDKN2A (IntAct/BioGRID) [PMID 27229929]; CFTR (IntAct) [PMID 35156780]; FLNA (IntAct/BioGRID) [PMID 30021884]; HDAC1 (BioGRID) [PMID 34709266]; HSPA4 (BioGRID) [PMID 35271311]; KDM1A (BioGRID) [PMID 34709266]; KIF11 (IntAct/BioGRID) [PMID 26496610]; MMRN1 (IntAct/BioGRID) [PMID 30021884]; NEK4 (IntAct/BioGRID) [PMID 25798074]; PDIA3 (IntAct/BioGRID) [PMID 30021884]; PHF21A (BioGRID) [PMID 34709266]; PIP (BioGRID) [PMID 33961781]; PTGES3 (BioGRID) [PMID 33961781]; RCOR1 (BioGRID) [PMID 34709266]; TIPARP (BioGRID) [PMID 35439318]; USP7 (BioGRID) [PMID 36243803]; VIRMA (BioGRID) [PMID 29507755]; VPS18 (IntAct/BioGRID) [PMID 26496610]; YTHDC1 (BioGRID) [PMID 34048709].